microRNA set: Lhfpl2
Species: Mus musculus
Database: miEAA, miRTarBase mature

microRNAs (2):
- mmu-miR-19b-3p
- mmu-miR-30e-5p
